microRNA set: positive regulation of DNA catabolic process
Species: Homo sapiens
Database: miEAA, miRPathDB GO Biological process mature

microRNAs (4):
hsa-miR-203a-3p, hsa-miR-223-3p, hsa-miR-26a-5p, hsa-miR-365a-3p
